GO term: regulation of potassium ion transport
Species: Mus musculus
Database: Gene Ontology annotations
Description: Any process that modulates the frequency, rate or extent of the directed movement of potassium ions (K+) into, out of or within a cell, or between cells, by means of some agent such as a transporter or pore.
Identifier: GO:0043266
Synonyms: regulation of K+ transport; regulation of potassium transport
Parent terms: is a regulation of metal ion transport
Regulates: regulates potassium ion transport
Child terms with annotated genes: negative regulation of potassium ion transport (39); positive regulation of potassium ion transport (42); regulation of potassium ion transmembrane transport (71)
Aspect: biological process
Evidence codes: IEA electronic annotation; IMP mutant phenotype; ISO sequence orthology; ISS sequence or structural similarity

Genes annotated directly (13):
- Ank3 (ankyrin 3, epithelial): involved in, ISS; ISO
- Cckar (cholecystokinin A receptor): involved in, ISO
- Dlg1 (discs large MAGUK scaffold protein 1): involved in, IEA
- Dpp6 (dipeptidylpeptidase 6): acts upstream of or within, IMP (regulates potassium ion transport) PMID:20573902
- Drd2 (dopamine receptor D2): acts upstream of or within, IMP (regulates potassium ion transport) PMID:11566895 | involved in, ISO; IEA
- Gck (glucokinase): acts upstream of or within, IMP PMID:9662046
- Kcne1 (potassium voltage-gated channel, Isk-related subfamily, member 1): involved in, IEA; ISO
- Kcne3 (potassium voltage-gated channel, Isk-related subfamily, gene 3): involved in, ISO
- Kcnf1 (potassium voltage-gated channel, subfamily F, member 1): involved in, ISO
- Kcng1 (potassium voltage-gated channel, subfamily G, member 1): involved in, ISO; IEA
- Kcng2 (potassium voltage-gated channel, subfamily G, member 2): involved in, ISO; IEA
- Kcng3 (potassium voltage-gated channel, subfamily G, member 3): acts upstream of or within, ISO PMID:15046870 | involved in, ISS; IEA; ISO
- Kcng4 (potassium voltage-gated channel, subfamily G, member 4): involved in, IEA; ISO

Further genes annotated to more specific terms (84):
- Abcc8 (ATP-binding cassette, sub-family C member 8)
- Abcc9 (ATP-binding cassette, sub-family C member 9)
- Actn2 (actinin alpha 2)
- Adcyap1 (adenylate cyclase activating polypeptide 1)
- Adora1 (adenosine A1 receptor)
- Adrb2 (adrenergic receptor, beta 2)
- Ager (advanced glycosylation end product-specific receptor)
- Akap5 (A kinase anchor protein 5)
- Akap6 (A kinase anchor protein 6)
- Akap7 (A kinase anchor protein 7)
- Amigo1 (adhesion molecule with Ig like domain 1)
- Ank2 (ankyrin 2, brain)
- Ano6 (anoctamin 6)
- Atf4 (activating transcription factor 4)
- Atp1b1 (ATPase, Na+/K+ transporting, beta 1 polypeptide)
- Atp1b2 (ATPase, Na+/K+ transporting, beta 2 polypeptide)
- Atp1b3 (ATPase, Na+/K+ transporting, beta 3 polypeptide)
- Bin1 (bridging integrator 1)
- Cab39 (calcium binding protein 39)
- Cacna1d (calcium channel, voltage-dependent, L type, alpha 1D subunit)
- Casq2 (calsequestrin 2)
- Cav1 (caveolin 1, caveolae protein)
- Cav3 (caveolin 3)
- Cd63 (CD63 antigen)
- Crbn (cereblon)
- Cxcl1 (C-X-C motif chemokine ligand 1)
- Dpp10 (dipeptidylpeptidase 10)
- Edn3 (endothelin 3)
- Fhl1 (four and a half LIM domains 1)
- Flna (filamin, alpha)
- Fxyd2 (FXYD domain-containing ion transport regulator 2)
- Gnaq (guanine nucleotide binding protein, alpha q polypeptide)
- Gnb2 (guanine nucleotide binding protein (G protein), beta 2)
- Hbp1 (high mobility group box transcription factor 1)
- Hcrt (hypocretin)
- Htr2a (5-hydroxytryptamine (serotonin) receptor 2A)
- Kcna5 (potassium voltage-gated channel, shaker-related subfamily, member 5)
- Kcnab1 (potassium voltage-gated channel, shaker-related subfamily, beta member 1)
- Kcnab2 (potassium voltage-gated channel, shaker-related subfamily, beta member 2)
- Kcnab3 (potassium voltage-gated channel, shaker-related subfamily, beta member 3)
- Kcnc1 (potassium voltage gated channel, Shaw-related subfamily, member 1)
- Kcnc2 (potassium voltage gated channel, Shaw-related subfamily, member 2)
- Kcne2 (potassium voltage-gated channel, Isk-related subfamily, gene 2)
- Kcne5 (potassium voltage-gated channel subfamily E regulatory subunit 5)
- Kcnh2 (potassium voltage-gated channel, subfamily H (eag-related), member 2)
- Kcnip1 (Kv channel-interacting protein 1)
- Kcnip2 (Kv channel-interacting protein 2)
- Kcnip3 (Kv channel interacting protein 3, calsenilin)
- Kcnip4 (Kv channel interacting protein 4)
- Kcnj2 (potassium inwardly-rectifying channel, subfamily J, member 2)
- Kcnmb1 (potassium large conductance calcium-activated channel, subfamily M, beta member 1)
- Kcnn2 (potassium intermediate/small conductance calcium-activated channel, subfamily N, member 2)
- Kcnn4 (potassium intermediate/small conductance calcium-activated channel, subfamily N, member 4)
- Kcnq1 (potassium voltage-gated channel, subfamily Q, member 1)
- Kcnrg (potassium channel regulator)
- Kcns1 (K+ voltage-gated channel, subfamily S, 1)
- Kcns2 (K+ voltage-gated channel, subfamily S, 2)
- Kel (Kell metallo-endopeptidase)
- Kif5b (kinesin family member 5B)
- Mtnr1b (melatonin receptor 1B)
- Nedd4 (neural precursor cell expressed, developmentally down-regulated 4)
- Nedd4l (neural precursor cell expressed, developmentally down-regulated gene 4-like)
- Nos1 (nitric oxide synthase 1, neuronal)
- Nos3 (nitric oxide synthase 3, endothelial cell)
- Nppa (natriuretic peptide type A)
- Oprk1 (opioid receptor, kappa 1)
- Plcb4 (phospholipase C, beta 4)
- Prnp (prion protein)
- Pten (phosphatase and tensin homolog)
- Ptger3 (prostaglandin E receptor 3 (subtype EP3))
- Ptk2b (PTK2 protein tyrosine kinase 2 beta)
- Rapgef3 (Rap guanine nucleotide exchange factor (GEF) 3)
- Rgs4 (regulator of G-protein signaling 4)
- Rgs7 (regulator of G protein signaling 7)
- Snx27 (sorting nexin family member 27)
- Stk39 (serine/threonine kinase 39)
- Trem2 (triggering receptor expressed on myeloid cells 2)
- Vip (vasoactive intestinal polypeptide)
- Wnk1 (WNK lysine deficient protein kinase 1)
- Wnk2 (WNK lysine deficient protein kinase 2)
- Wnk3 (WNK lysine deficient protein kinase 3)
- Wnk4 (WNK lysine deficient protein kinase 4)
- Wwp2 (WW domain containing E3 ubiquitin protein ligase 2)
- Ywhae (tyrosine 3-monooxygenase/tryptophan 5-monooxygenase activation protein, epsilon polypeptide)
